# decreased intestinal calcium absorption

Organism: Mus musculus
Source: Mouse Genome Informatics, Mammalian Phenotype annotations of single-gene genotypes

reduced ability of the body to take up calcium into the blood by absorption from the small intestine

Genes whose perturbation gives this phenotype (3):
- Gy (gyro deletion region): Gy/Y PMID:8266820; Gy/Gy PMID:8266820
- Phex (phosphate regulating endopeptidase homolog, X-linked): Phex<Hyp>/Y PMID:8266820; Phex<Hyp>/Phex<+> PMID:8266820
- Vdr (vitamin D (1,25-dihydroxyvitamin D3) receptor): Vdr<tm1Ska>/Vdr<tm1Ska> PMID:11687634; Vdr<tm1.1Gcm>/Vdr<tm1.1Gcm> PMID:11687634

Identifier: MP:0011221
Synonyms: reduced intestinal calcium absorption
Parent terms: is a abnormal intestinal calcium absorption
